Organism: Mus musculus
Source: Enrichr library MGI Mammalian Phenotype Level 4 2024
Set type: genes associated with a phenotype
Resource: http://www.informatics.jax.org/

Genes (231):
Cartpt, Cavin1, Alg2, Ppp2r2a, Adcy9, Prox1, Tnfaip3, Pik3r1, Gpr61, Pgr, Adipoq, Rps6ka3, Dnajc5g, Fabp2, Zeb1, Slc2a4, Gng7, Dcx, Trpc4ap, Nucks1, Atxn2, Zbtb32, Bnip3, Pdk4, Mc4r,
Bad, Ppara, Trp53inp1, Jmjd7, Irs1, Kcnh6, Lipa, Pcsk2, Npffr2, Pold3, Ankhd1, Palb2, Gnao1, Gck, Ldlr, Elk1, Cxcr1, Arfgef3, Bcar3, Ffar3, Irs2, Lcn2, Ntrk2, Pepd, Mc3r,
Wdfy2, Prdx3, Acacb, Sim1, Snap25, Dpp4, Hadh, Hint2, Ndufb9, Agpat2, Larp4b, Otp, Bdnf, Abhd6, Ceacam1, Ces1g, Mir184, Kcnb1, Wdr37, Foxo1, Akr1b10, Cacna1f, Prdx5, Sik2, Bscl2,
Trarg1, Ppy, Lpin1, Brs3, Mlxipl, Pde3b, Tnks, Fam3b, Usp1, Angptl6, Pcsk1, Ffar2, Sec61b, Pcbd1, Cpt1c, Adamts15, Abcg2, Sirt3, Htr2c, Prkd1, Lipe, Cyp19a1, Ghrl, Slc25a4, Cav1,
Terf2ip, Nnat, Wdtc1, Gucy2c, Arid3a, Ralgapa1, Ctf1, Dbh, Ncoa2, Alkbh7, Adra2a, Adra1b, Kmt2b, Agtrap, Pyy, C1qtnf1, Pik3ca, Slc2a8, Bbs4, Nos3, Ide, Trappc9, Celf4, Tcf20, Asf1a,
Lcmt1, Npy1r, Ncald, Prxl2a, Pomc, Spryd3, Prkab2, Cog3, Nmu, Gnas, Socs2, Insr, Alx3, Hrh3, Stim1, Appl1, Dnajc3, Igf1, Anxa1, Plin1, Phpt1, Hadha, Pparg, Oca2, Crtc1,
Fbf1, Adipor1, Rbmx, Alms1, Npy6r, Lep, Gckr, Pias2, Adipor2, Ffar4, Dusp3, Enho, Pdpk1, Ppp1r3c, Il1r1, Tsc22d3, Sik1, Crh, Fstl3, Wrn, Mapk13, Ankrd26, Plet1, Stx4a, Npy5r,
Exosc8, Baiap2l1, Gast, Akt2, Pdzd2, C1qtnf9, Casp4, Tbc1d1, Aqp7, Neil1, Atf4, CCL13, Kdm3a, Oprm1, Slc27a5, Trappc10, Selenbp1, Tub, Brd2, Cpe, Adgrb1, Igfbp3, Sphkap, Iapp, Osmr,
Adcyap1r1, Herc1, Adcyap1, Tlr5, a, Ptgs2, Sst, Farsa, Gpbar1, Lmod3, Rabl2, Men1, Lepr, Thra, Fgf21, Ghrhr, Hdc, Glis3, Tmem163, Arnt2, Gpr26, Lmna, Nacad, Crebbp, Cd248,
Txndc5, THUMPD3-AS1, Pik3c2g, Ccar2, Slc39a8, Wdr13

Set: Increased Circulating Insulin Level MP:0002079
